# protein secretion

Organism: Xenopus laevis
Source: Gene Ontology annotations
Aspect: biological process
Evidence codes: IEA electronic annotation

The controlled release of proteins from a cell.

Genes annotated directly (1):
- erp29.S (endoplasmic reticulum protein 29 S homeolog): acts upstream of or within, IEA

Further genes annotated to more specific terms (5):
vip.L, hnf1b.S, hnf1b.L, hnf1a.L, hnf1a.S

Identifier: GO:0009306
Parent terms: is a protein transport; is a secretion by cell; is a establishment of protein localization to extracellular region; is a protein localization to extracellular region
Child terms with annotated genes: insulin secretion (4); prolactin secretion (1)
